Organism: Mus musculus (genes given as human orthologs)
Source: Harmonizome dataset Allen Brain Atlas Adult Mouse Brain Tissue Gene Expression Profiles
Set type: tissue
Association: gene-tissue associations by differential expression of gene across tissues
Measurement: gene expression by in situ hybridization

High expression (979):
HESX1, MYO15A, SGCG, CNN2, VAX1, DDX19B, OR4C45, IPO9, FAM13C, GPR87, SCML4, ZFP57, FSCN2, SETDB1, SPINK5, SERPINE1, IL4R, ESR1, RBBP6, OR9A2, KLHL36, NTPCR, RASA4, ADGRG1, NR1D1,
P2RY6, ING5, GDPD2, POU2F2, NTS, FUCA2, VIPR2, RABIF, ACADVL, ACTRT2, NPB, BLCAP, NR2F2, MUC15, RBM6, CHAC1, AWAT1, CTXN2, RRM1, TMPO, SENP7, GCLC, CNTNAP4, RFTN1, GALR2,
REG1B, SRSF2, MARCHF7, HPS1, DNAJC11, SYT10, CAV3, KIAA1328, NAA30, PPP1R14C, DNAH1, PBX1, C19orf44, ULK3, TMEM190, GNB2, RWDD2A, KCNK16, USP27X, GLG1, HORMAD2, PRMT1, C14orf180, RAD1, AVP,
CHORDC1, ABCB10, DERL2, TCEA2, CREB1, HAND1, RPL35, NPR2, NXPE2, SCAP, BUB3, BLK, CASD1, TARBP2, LIMS2, UTF1, GRIK1, ZMYM3, SCG2, MFSD1, TFCP2, OR7C2, OXT, ERI1, ALPI,
PLA2G10, ARHGAP4, SRSF1, RP1L1, RNASE13, SP4, KMT5B, CD300LD, CASTOR1, EDA2R, GPR19, HOXA7, MTERF3, TMEM164, GNL3L, MYD88, FAM50A, CPB2, PCDH17, APBA3, MTNAP1, FGF23, FSTL5, TRH, POLQ,
HOXA3, P3H3, IFT81, RNPC3, S100PBP, CASP6, SCTR, CCNJ, CALCR, TRMT2A, HDAC6, DLK1, OIP5, AGA, GEM, FAM20B, GPR101, AKR1B10, ABCD1, BRWD1, LTO1, PACC1, CPSF4L, CHD1, ODAD4,
TRIL, SOS2, RFXANK, LYPLAL1, TMEM68, DICER1, ABCB7, FKBP6, MRPL43, ARL4A, RPL23, POMGNT2, CDK2, MS4A5, TAS2R46, TMEM9, RNF215, UTP15, UNC45A, PSMB11, TEAD2, RORB, RCC1, TBC1D8B, RHBDD2,
ZNF362, PRR23A, BCL3, PTX3, SH3YL1, NLGN2, HS6ST2, KDM5A, RNF133, HUWE1, ONECUT1, CLCA2, IDS, PARP8, FAM120C, LZTFL1, GPLD1, VGF, AMY2B, CASP4, ZMYND10, RPS11, CYP21A2, POLR2D, GTF3C2,
SSUH2, STARD3NL, GPC3, RPL3L, SNTB2, PSMB4, MAD1L1, ELOVL2, MYO1F, MYEF2, PGR, PLPP7, KLF15, NKTR, BIRC6, ARMC10, MAN2C1, TMEM67, AATF, RGS16, QNG1, ARHGAP27, CLN3, CENPM, CD300C,
CNGA4, QPCTL, AHCY, ATXN7L3B, TEX22, NCK2, PLEKHN1, PABPN1, EFNA5, MCUR1, ABCD3, SKIDA1, CADM1, TRAPPC2L, CLK2, PKD2L2, GREB1, AADAC, RER1, NEMP2, HNRNPH3, DDX39A, METTL25B, SLC67A1, ARHGEF39,
LRRC18, WBP1, NIPAL4, TAF9B, CDK5RAP1, PPWD1, COQ8B, IQCF5, SHISA2, DISC1, KRT8, LMAN1L, OTOS, MIS18BP1, EID2B, NPHS2, TBC1D10A, DNTT, EPM2AIP1, EFCAB5, CRTC3, GNG2, RPS12, F8, USP24,
GCK, SLC28A3, OR51I2, MAGED1, GABRQ, CCDC83, ANKRD39, PIGV, IST1, MOV10, FNDC9, RPL21, DYNC2H1, PLIN5, SFPQ, SLC17A9, SNX33, ETNPPL, AGBL2, FFAR3, SHROOM1, ILK, BEST1, CEACAM1, CRADD,
IGFBPL1, TRPC5, CBX7, STEAP3, MCUB, CMIP, GJD4, RABL2A, BSDC1, MFSD2A, COBLL1, SOX2, CCDC15, CCDC39, SENP6, PARP10, NNAT, ATG2B, MAGEH1, COMMD8, BPIFA1, NMUR2, LSM14A, EPCAM, OR13C8,
ERCC3, NKAPD1, COQ4, SIX5, ZNF280D, ERG, CTSK, PLCB2, C1orf54, ZMYM6, LANCL1, ADHFE1, CLOCK, P2RX1, KPRP, BTLA, PPT1, ZDBF2, STYXL2, IL36A, SAP18, LOC728763, ARHGAP36, HNF4A, KIDINS220,
KLKB1, SSBP4, ELOVL3, FCER1G, C14orf119, ACIN1, SRSF3, LAMA4, MANSC1, PEG10, DONSON, CANX, DDB2, FBXO10, PCSK1N, GPR50, DYNLRB1, ICA1L, TAF6, PSEN1, ANAPC4, CACNA1B, CTNNA3, SNRNP25, C16orf54,
PLAAT1, RHBDD1, PRPF3, AFF4, RPL5, GP2, GSX1, TCTN2, TERF1, RARRES2, SOX12, TXNDC5, NXF1, CDC14A, SBSN, CD38, ASB15, ETFA, NIPAL3, RAB44, AGPAT5, RGSL1, GALNS, OS9, REG4,
ZNF383, EEF1B2, DNHD1, YME1L1, SUMO3, CUTC, ANKRD2, ADAM28, DPYD, SLC14A2, PLA2G6, EPYC, CTLA4, MAP3K19, RPS16, MAGEL2, ZNF462, FERMT1, LFNG, DNMT1, PDIK1L, TDRD1, GAL, RPS3, CFAP410,
DLEC1, FRAT1, GNAS, FGFRL1, HPCAL1, RIPPLY3, MRGPRE, MNT, SPMAP1, NOVA1, P2RX3, GRTP1, CYP4F22, MAML3, VSIR, EPB41L4B, RNF183, ELF2, TFDP1, EXOC3, ACVRL1, ILF3, UNC5D, PDX1, ZNF692,
CRB1, BAG2, ITGA2B, BANK1, SLC9B1, SSC5D, ALDH16A1, CXCL10, AGPAT1, FMO1, ANKRD9, KAT2A, SETD5, PNN, ATP13A5, MARVELD1, EXOSC2, RAB9B, KANSL1, DCXR, ACO1, SURF4, EBI3, NRSN1, PAK2,
CDH2, RCN1, RPN1, H2BW2, CYP24A1, MYOD1, ATF3, WT1, CRELD2, FXYD6, BBX, CHD1L, TSR2, SARAF, CLIP2, NYNRIN, ZCCHC12, ITGB7, C20orf173, KRT14, RABL3, ILDR1, MACIR, KTI12, CSN2,
ALOXE3, WSB1, C18ORF21, RNF186, SPCS2, FOXL1, IGBP1, TMPRSS6, SEMA4G, IGSF5, ARL10, SUB1, IL4, PIBF1, SPINT2, NUP88, SSR2, RRP15, XBP1, CCDC28A, TNIP3, ZNF43, VPREB3, RSPO1, ZDHHC21,
TOM1, TIA1, DPPA4, HSPB7, IL10RB, SLC35A1, CCDC125, OC90, SDK1, RAB4B, METTL22, VKORC1L1, TGM4, UMPS, AKR7A2, MAP3K11, TNRC6B, CCDC77, MATK, GALR1, ESR2, RPS6KA4, PRPF38A, CYB561A3, DLGAP5,
PPAT, FZD2, ADAM30, LGALS12, ATOH1, SEC11A, WDR55, SH2D7, RPS25, CAMP, RHBG, COL22A1, HEATR1, GPX6, TNPO1, E2F2, FOXD4, EBP, MEST, UBXN2A, GEMIN5, SSH3, ZFHX3, SPMAP2, RPL19,
PRPSAP1, GLRA3, CLEC12A, JMJD8, G6PC1, PPRC1, IP6K2, INTS8, GSPT2, BIRC2, ALOX15, FTSJ3, ASIC3, NCR1, UBE3A, NFKBID, MARCKSL1, HERC1, N4BP2L2, HDGFL3, LANCL3, ZCCHC18, PTPRO, DLX1, ERP44,
CPLANE1, PNCK, TRAT1, ACY1, TUBG2, CCN4, RSBN1L, TMX4, SGSM1, SLC5A11, OIT3, CPSF7, SCARF1, SYN2, DNAJA4, SOD3, ARL5B, N4BP2L1, PILRB, SLC13A5, GABRB1, RNASE2, RANGAP1, TMX1, TAFAZZIN,
ALPG, GOLT1A, REG1A, ADGRE5, ARVCF, USP9X, TMEM39B, APOA1, GET1, EDC4, SAR1A, FGF3, GC, GPR171, IL17B, HSD17B13, NYAP1, CST11, ZNF551, OPN4, GDF9, NLRP5, TCF12, RXFP3, GPR17,
CTDSP1, GALNTL6, FAM220A, EPX, GTF2H2, TXNDC11, CD99L2, TSLIG3B, TMEM119, CRHR2, HSCB, HNF1A, PRKCSH, MYOCD, RPS6KA5, KISS1, CCDC180, ITIH3, IFNAR1, LYRM2, HOXA4, CACUL1, HAUS6, KRT84, SEC61G,
LTAP1, AP4E1, THBS3, PPM1M, TCP1, NMB, SMARCA1, SLC13A1, GTF2H3, NGB, DEGS2, ADAMTS12, PLPP2, PCDH19, HSD3B1, USP11, RPS19, SH3PXD2B, INKA1, NTRK2, KIAA0040, PDE6H, SDF4, MYCBP2, SPINK1,
AR, TMEM185B, N4BP1, CTH, HAS2, IL17RD, RPS21, KCNE4, OPRM1, TCL1A, ADAM29, GABRA3, RING1, KIZ, RRP12, MASTL, CSPP1, SLC38A9, CNDP1, COL15A1, PRPF18, FHAD1, WDR46, TMEM215, PODXL2,
CD86, HAP1, CADPS2, PLA2R1, CREB5, HSD11B1, NOS2, CAPS2, SDC4, BEX1, STIL, RAB11FIP3, TARS1, TRAPPC5, PRMT2, FCER2, E2F5, CMC2, TP53BP1, EFCC1, UPK3BL1, ECI2, MLST8, CEP112, MKLN1,
COL23A1, NLRX1, TAF5L, NHEJ1, ATP13A4, DNAJB9, PAPOLA, LTF, LBX1, ANKRD10, EBF2, SLC26A1, HOOK3, TRA2B, PTBP1, BMX, SEZ6L, PTDSS2, SLC33A1, GEN1, TAC3, IGSF1, RPS15A, KCNE3, NUFIP1,
SLC5A3, STOX2, GPX3, RPL37A, CDKN2C, PTPRH, ORMDL1, TBPL2, SYNPO2L, MTMR6, VAV1, ISL2, RAB27B, MOGAT1, HM13, MSLN, LRATD2, EXOC3L2, TMEM128, ILKAP, TMLHE, CATSPERB, PCDHA11, MEMO1, EXOSC10,
SLC16A8, TUB, KAT14, UNK, THOC3, PKDREJ, ANKRD24, GRB10, TEX47, CYP26A1, AGL, PRKRIP1, UBR1, TRABD, ARMCX3, FGB, FCRLA, HYOU1, ZBTB5, EEF1D, CABP2, NONO, RPS7, RPL8, CLNK,
ZNF648, DDX39B, PRPS1L1, SSR1, FBXL4, COL4A3, CDK4, GALNT16, SLCO1A2, UHRF1, EMILIN2, HBS1L, PYGL, UBE2K, TP53RK, USB1, PDLIM5, ZNF346, STARD4, MTMR10, HNRNPDL, ASB4, OTP, DERL1, UTP18,
BCL2L10, NOP56, IQCB1, CREB3L2, PLCD3, ZNF593, XIRP1, UFSP1, SFMBT1, MAP6D1, ARG1, HSPA1L, BICC1, CCDC82, AGBL5, RBL1, SELL, MBL2, TRAFD1, GAD2, METAP1D, NUDT16, PANX3, MGAT1, CLEC1B,
VIP, CIMAP1C, ARR3, YTHDC1, GPAT3, MS4A8, RBM5, PTPRN, MPZL2, ACOXL, TMEM95, SCRIB, HSD17B10, WWOX, OPRD1, RIOK3, PICK1, DNER, NDUFS6, HAUS4, ISLR, P4HA2, TIAL1, SLC37A1, CSF1,
TSHZ2, RNF139, ZNF354A, GIMAP4, MEI1, GOLGA5, SFXN1, GKAP1, PLSCR3, TTC24, SZRD1, GRB7, PTPRG, FAM227A, ETV4, MMP12, SAMSN1, EPS8L1, GABRG3, TCF3, DGKA, ACOT8, ANKS4B, ZNF8, PDZK1,
SNX18, ERMAP, SEC61B, C1orf74, NUP205, FPR2, SPIN4, TBCK, IDH2, KLHDC8B, OAF, ZMYND15, MINAR2, C21orf91, TMEM91, CD200, TM4SF20, PPP6C, SH2D1A, RCAN1, HSD3B7, HERPUD1, C19orf38, ATE1, SPDEF,
TMEM209, ERP29, ZBP1, NAA35, ERGIC1, LSM12, TSPAN10, GTF2I, ANKMY2, SCOC, ZMYM4, RPS2, GNL1, PCDH18, DPYSL5, SLC5A9, LHX1, RAD9B, METTL1, TMEM101, FHL1, REV3L, RNASET2, C1GALT1C1, SLC29A3,
SRPX2, DVL1, MED11, CHST7

Low expression (613):
SYPL2, SUN2, TRIAP1, EPN3, STAG1, CPS1, RC3H1, CEP72, RAB3IP, PLPP6, TSEN54, TBP, DPP7, ZC3H4, GPR152, ENO1, NDUFB3, ZBTB10, ZC3HAV1, MAN2A1, SCNN1B, DMGDH, JAG1, RBM28, REL,
ERI2, FGFBP3, EXOC2, CISD3, SFTPA1, PACRG, MFAP4, PMM1, UROS, TSNAXIP1, USP49, DDR2, MTPAP, TRIM33, PANK1, IDI1, PDE7A, ADAMTS17, FAAP20, COL5A1, MCHR1, ITPKC, CCDC43, MAP1LC3A, RLIM,
SERPINI1, APOBEC4, KCNJ11, TTC23, TK1, AQP11, RTF2, CEP76, TMEM267, HOXB9, EQTN, GPR155, ZBTB26, OR51I1, PRKAG1, ST3GAL6, TOB2, ZNF592, MRPL57, IL12RB1, ASPRV1, ANKRD40, MTCH2, ZNF180, RAMAC,
TRNP1, OR7A17, C1orf159, MLXIP, ACOX2, MRPL55, BTBD1, BRAF, RP1, CORO1B, C2orf69, WFDC8, PAQR9, PYGO2, AK3, CHCHD7, ARHGEF2, ENY2, PORCN, CASZ1, YPEL4, TTC33, KCND1, SMG8, UEVLD,
LMNB1, KLHL41, DNA2, C8orf82, ASAP1, GTF2E1, FAM131B, MAPKAPK3, MCC, EID2, TUSC1, C1orf216, PKD2, NABP1, ACVR1C, ELP4, METTL24, PABPC1, TEPSIN, ZAR1, CYB5R1, KANSL1L, ODAD1, COASY, SNAP23,
MICU1, ROBO4, SNF8, BTBD10, DOK4, ADAP1, UNC50, SACK1G, PIF1, TRAK1, RO60, MIEF1, NAALADL2, RAB8A, NEK7, SLC34A3, NCKAP1, SLC7A8, CRY1, SHB, SLC25A37, BAP1, TSPAN5, NOM1, S100A1,
PCCB, GPR12, NPLOC4, ZNF322, INSYN1, RAB23, TTC39B, NREP, PGBDF, DIRAS2, PIN4, MPHOSPH8, SORT1, OSBPL8, SLC10A5, GCDH, ACVR1, INSR, SAE1, UBE2B, CPD, TMEM260, UBALD2, ACAD11, SHISA4,
SMAD1, COLGALT2, TMEM69, NTNG2, ACP3, MTHFD2L, SLC13A4, GPATCH8, ENPP1, NUMB, NKIRAS1, SAPCD2, ZNF35, TMED7, FES, DAPK3, KCNA6, INTS6L, THEM6, MRPL3, DPH1, BRPF1, IL2RA, PDCD10, CCBE1,
ERF, AHR, FSAF1, GANC, GRINA, CNST, R3HCC1L, KCTD15, PPP2R2A, ADRA1D, FAM117A, SMC2, CTHRC1, CDK14, ZNF174, CCNI, PEBP1, PC, STK39, TFEC, F5, CDK5RAP2, TEP1, TDRP, FBXW7,
USP35, SYCE2, ZNF526, KCNC3, DIAPH1, HCFC1R1, DCAF5, C2CD3, DNAAF2, TMEM87A, SSNA1, EIF1AY, YPEL2, ZNF787, TNKS2, MAP7D1, RARB, LHPP, NCAPD2, SPATA33, RBM46, GPBAR1, FNBP4, CAPN1, ODR4,
MTHFD1, TAOK3, PLEKHO2, RNF181, MBD1, PARP1, ARL14EPL, GAPDHS, CBX8, TGFBR3, NDUFAF4, RABGEF1, CD2, RANBP3, ZDHHC24, DUSP5, ATG9A, PRSS36, TNFSF12, SOAT1, ARHGAP10, FCER1A, COXFA4, ACTL6A, AGAP3,
NRCAM, FYRD1, TMEM184C, MED23, RHOQ, ITGA9, MAP1LC3B, MAMDC2, PCDHB11, LMOD2, BRI3, CPLX3, UBXN7, TFIP11, GNA12, RSL24D1, ARHGEF37, SLC2A3, KCNA1, TMEM243, RCOR1, CCT8L2, CEP43, DCP2, RXFP4,
EPPK1, KMT5A, PPP1R14B, ICA1, TSC22D2, ARL8B, CCDC174, DDX21, LAMTOR3, PPIB, DCLK1, EIF3J, U2SURP, FAF1, ANKRD12, SNX7, ABT1, ERBIN, TTBK1, EDN3, SLC37A4, YIF1B, PTGES, FNDC5, SLC7A2,
PRM3, NOL8, HKDC1, ANKZF1, ZSCAN12, NIPA1, TCF19, TTLL7, GMPR2, FBRSL1, SLC9D1, CABCOCO1, RRP1B, TCAP, DNPEP, RRAS, PPM1K, INPP4A, PPP2R2D, FITM2, TRAPPC11, BOLA3, RGP1, ARAP3, P3H2,
CDKN3, SKP2, NLRP6, CACNB4, CCDC68, HENMT1, HNRNPH2, EGFL6, OCIAD1, ARSA, PODN, SCN1A, CTR9, CLEC14A, GZMK, DAZAP2, C1QTNF5, WASF3, TMEM106A, G0S2, SYTL2, NLN, USPL1, RHOBTB1, CSGALNACT2,
RBKS, ITGA7, ARC, NACC1, KCNAB3, UBXN2B, UGT1A6, PLEKHG1, KHDRBS1, BRMS1, NDUFAF7, MREG, RUVBL1, ZNF646, KCNA2, LEMD3, NECAB3, RIOX1, SLC36A1, MIB1, DDX10, SGF29, CD40LG, IRF9, FUT9,
REPS2, C6orf47, LATS2, TRMO, NME6, CDYL, RWDD1, CD164L2, CFAP221, PAX5, ESF1, DDHD2, KPNA2, BZW2, PRKD2, VWA5B1, CACNG7, C1QTNF12, DACT1, ZBTB45, ZNF507, SERF2, COX7A1, PSRC1, CBX4,
BRAT1, DTD2, KIF20A, ATP5MJ, RGS7BP, NOTCH1, SH3GL2, LPIN3, KIF6, CD28, PGP, BICD1, USP5, WWP1, PKLR, ZNF212, HERPUD2, FBXO43, SF3B5, FKBP2, HEPHL1, WARS1, TALDO1, MAPK8, HECW2,
MIA2, CIPC, COX14, SLC25A26, ASXL1, EPHA8, NAT9, ZMAT3, BAG5, ZBTB7B, MRPL49, SYNRG, GPR151, PPP2R5E, PCDHB8, RAD54L2, COG6, MAP7D3, POLG, CENATAC, SAMM50, ATF6, RNF43, CNKSR1, ZCWPW1,
CADM3, RASSF5, PYROXD1, SLC4A7, GLIS3, GDF11, NPM2, NDUFA3, BABAM1, RGS19, MIEF2, CERK, GNAL, HARBI1, GTF2A1L, DNAI2, KDM7A, ZBTB43, RCBTB1, PEAK1, HPGD, NUDT12, MGAT5, LYRM1, ARB2A,
LYSMD1, KCNA7, IPPK, LARP6, MARK1, GBF1, GID8, PPP2R3C, ENTREP2, PSMC1, SEPTIN7, GAREM2, IMPA1, C5orf15, ZNF277, IKZF5, HNRNPUL2, DIPK1A, RAB11B, LMNTD2, RRAGA, AMPH, ACY3, SOWAHD, SULT2B1,
ADCY1, RAP1GAP2, PSMD5, DCAF6, FBXO41, EIF2AK1, UQCRHL, LETM1, SERPINA9, CYB561, OTOP3, DDIT4, MAP1A, KCTD14, ESCO2, NXPH1, RGS6, SERTAD3, AGPS, BNC2, ARHGEF9, FTH1, HOXD12, LUZP2, INTS15,
STAB2, ZNF559-ZNF177, KCNJ3, SAP30L, CCDC154, MIEN1, ZSWIM4, RAPGEF3, HMGXB4, PXMP4, MRGPRF, MS4A2, GDF7, TATDN1, ROBO2, CAPZB, JSRP1, FAM107B, SCHIP1, SPATA3, GINS3, AMZ1, PPDPF, ZNF274, MARK2,
GNB5, SLC29A2, DNAI1, RAPGEF2, WDR76, INPP5J, MEGF9, KCNQ2, IQGAP3, ETV1, CLTRN, SV2B, SLC26A4, TUFM, CCDC93, SACK1D, LRFN4, SLC45A4, DDX1, ADAM18, SFXN4, PDE3A, SYNDIG1L, MOB2, RNF182,
TECPR2, FUT2, PPP3CC, RPS6KA3, KAZALD1, ARMC6, PSMD13, OTUD6B, NT5C1A, TREML2, PIGA, ANXA6, SIAH3

Gene set: Medial preoptic nucleus, medial part
